Cell type: Sertoli cells, Testicle
Species: Macaca fascicularis
Database: singleCellBase
Papers: Single-Cell RNA Sequencing of the Cynomolgus Macaque Testis Reveals Conserved Transcriptional Profiles during Mammalian Spermatogenesis
Tissue: Testicle

Markers, PMID 32795394 (2):
AMH CLU
